# abnormal pubis morphology

Organism: Mus musculus
Source: Mouse Genome Informatics, Mammalian Phenotype annotations of single-gene genotypes

any structural anomaly of the forward portion of either of the hipbones, at the juncture forming the front arch of the pelvis

Genes whose perturbation gives this phenotype (9):
- Bmper (BMP-binding endothelial regulator): Bmper<tm2Ysas>/Bmper<tm2Ysas> PMID:17035289
- Ccd (cleidocranial dysplasia): Ccd/Ccd<+> PMID:8270769
- Col1a1 (collagen, type I, alpha 1): Col1a1<Aga2>/Col1a1<+> PMID:18248096
- Dh (dominant hemimelia): Dh/Dh<+> PMID:14444358
- Eya1 (EYA transcriptional coactivator and phosphatase 1): Eya1<tm1Rilm>/Eya1<tm1Rilm> PMID:10471511
- Gli3 (GLI-Kruppel family member GLI3): Gli3<Xt>/Gli3<Xt> PMID:6049666
- Pdgfra (platelet derived growth factor receptor, alpha polypeptide): Pdgfra<tm9(Pdgfra/Fgfr1)Sor>/Pdgfra<+> PMID:12748302
- Smpd3 (sphingomyelin phosphodiesterase 3, neutral): Smpd3<fro>/Smpd3<fro> PMID:8456819
- Sox9 (SRY (sex determining region Y)-box 9): Sox9<tm1Crm>/Sox9<+> PMID:11371614

Further genes annotated to more specific terms (13):
- Trp63 (transformation related protein 63)
- Fgfr2 (fibroblast growth factor receptor 2)
- Pappa (pregnancy-associated plasma protein A)
- Alx4 (aristaless-like homeobox 4)
- Chst12 (carbohydrate sulfotransferase 12)
- Kl (klotho)
- Pitx1 (paired-like homeodomain transcription factor 1)
- Arid4a (AT-rich interaction domain 4A)
- Runx2 (runt related transcription factor 2)
- Rln1 (relaxin 1)
- Duox2 (dual oxidase 2)
- Lrrk1 (leucine-rich repeat kinase 1)
- Gsc (goosecoid homeobox)

Identifier: MP:0004506
Synonyms: abnormal pubic bone morphology
Parent terms: is a abnormal pelvic girdle bone morphology
Child terms with annotated genes: absent pubis (3); small pubis (11); abnormal pubic symphysis morphology (5); abnormal pubis body morphology (1)
